Organism: Homo sapiens
Source: ChEA3 tissue library, retina
Content: genes co-expressed with the factor in samples of this tissue

Co-expressed genes (300):
ATP5F1D, ZNF358, CASKIN2, CLPTM1, SLC25A23, SPATA2, NR1H2, AP2A1, CDK2AP2, TBC1D17, SGTA, RABAC1, EVI5L, NDUFS7, MRPL34, ZBTB45, MLST8, MRTFA, MARK4, FKBP8, ZNF574, ATP6V0C, SPHK2, SCAND1, BTBD2,
RAB11B, TBC1D22A, TESK1, EPS15L1, TFPT, GPR137, MED16, IDH3G, TECR, FLYWCH1, GOT2, ZNF524, VPS37C, TOLLIP, LRFN3, GPR108, NDUFS8, WFS1, ACO2, MYPOP, VEGFB, PEPD, DEDD2, MPV17L2, UBE2M,
ABHD8, SCAMP4, ATP6V1F, GARIN5A, MICOS13, AP1B1, SLC25A11, SHARPIN, NPRL3, ALDOA, BSG, MAP2K2, TMEM143, CNP, AP2A2, RFX1, XAB2, FAM117A, PTPN23, CCDC106, DDRGK1, RNF208, STARD10, CCDC124, RNASEK,
NDUFAF3, ZBTB4, PPDPF, MARCHF2, GET3, MAP1S, ESS2, AIP, ARID5A, ZNF444, LHPP, SLC39A3, SCYL1, ZER1, MIEN1, BAD, CHMP2A, SYVN1, RPS15, SOX15, SLC35H1, STUB1, B3GAT3, SLC35A4, TRAPPC9,
TXN2, AP3D1, R3HDM4, ZNF768, ATP6V0D1, UQCR11, NDUFA11, CDIPT, OCEL1, UBN1, MIF, CIC, LDHD, NCOR2, THAP7, WDR83, PACS1, MLLT1, RHBDD2, TCEA2, LYPLA2, RALY, MRPL41, RIPOR1, C1orf122,
NDUFA3, PFKL, AURKAIP1, DEAF1, CCDC9, AK1, DEXI, TNK1, INAFM1, TMEM94, FGFRL1, ATP6AP1, PACSIN2, MAP2K7, SLC6A8, NDUFA13, FLOT2, ATG9A, YIPF2, ZNF865, FBRS, NECAB3, COPS7A, FBXW5, TMEM259,
RNH1, ALKBH7, NAA38, RHBDL1, COX4I1, SLC41A1, PDK2, CHERP, NRSN2, VPS25, PPP6R2, EPHX1, SLC61A1, PMM1, NDUFB7, RAB1B, TMEM11, KLHL26, UBXN6, USF2, SELENOO, PNKD, COPE, GAMT, MAGIX,
WDR24, ASMTL, VPS4A, ATG13, NDUFB10, GRINA, RABGGTA, MCOLN1, WDTC1, COX5B, HSPBP1, C17orf100, MIR1199, ACOT8, RBM42, SLC25A6, ARL2, TMEM219, RANBP3, RNF26, PRDX5, WBP2, STX5, TMEM184B, NAPA,
CHCHD10, DGCR6L, LENG1, CAMTA2, CYSTM1, RHBDD3, DMWD, AMPD2, NUCB1, C19orf47, GPAA1, RANGRF, ZC3H3, JMJD8, TMEM141, SEZ6L2, TRAPPC6A, MED15, ALG12, ULK1, C19orf25, NAT14, PRAF2, POLR2I, DMAC2,
KLF16, ASPNAT, RAB5C, PCYT2, KEAP1, LRRC8A, TMUB1, TRAPPC1, TEX264, DGCR2, TIMM13, POLR2E, HMOX2, C19orf53, TBC1D10B, CHMP6, ZNF628, PRR12, LRRC73, DYRK1B, COMT, BABAM2, PIP5K1C, PAQR4, MAPK3,
ATN1, TMEM175, SNX21, PMVK, UPF1, SART1, GORASP2, LMF1, MRPL28, MGRN1, EEIG1, JOSD2, TCF25, TMEM222, FZD9, VAC14, EHD3, RAD23A, PSMC4, UBALD1, FKBP2, RAB4B, ATP13A2, PGAP6, HSD17B14,
KCNAB2, PEX39, TMEM63B, SCAMP3, TMEM38A, DBP, ZNF296, ADRM1, BBLN, FN3K, CPTP, PNPLA6, EDF1, ZNF580, ZNF777, IPO13, VPREB3, PSMF1, PEX16, MED25, SLC16A11, IP6K1, PANX2, GPS1, ATP1A1

Transcription factor: CC2D1A (coiled-coil and C2 domain containing 1A)
